Organism: Saccharomyces cerevisiae S288C
Source: Saccharomyces Genome Database phenotype annotations

Genes whose perturbation gives this phenotype (1):
- STT4 (1-phosphatidylinositol 4-kinase STT4): conditional, classical genetics, permissive temperature (25°C) PMID:1538690

Phenotype: resistance to chemicals: decreased (K-252a)
Parent terms: is a resistance to chemicals: decreased
